# DENATONIUM BENZOATE

Organism: Homo sapiens
Source: DSigDB
Evidence: ChEMBL activity

Targets (1):
- CYP2D6 (cytochrome P450 family 2 subfamily D member 6 (gene/pseudogene)): AC50 7.94 nM; Potency 7.9 nM
